# regulation of endothelial cell proliferation

Organism: Macaca mulatta
Source: Gene Ontology annotations
Aspect: biological process
Evidence codes: IEA electronic annotation; ISS sequence or structural similarity

Any process that modulates the frequency, rate, or extent of endothelial cell proliferation.

Genes annotated directly (2):
- LEP (leptin): involved in, IEA; ISS
- TEK (TEK receptor tyrosine kinase): involved in, IEA

Further genes annotated to more specific terms (84):
PTPRM SIRT1 TNMD MDK HMOX1 CAV2 APOE VEGFA THBS4 PDCD10 BMP4 SULF1 ITGA4 FLT4 PDGFB CAV1 ECM1 FLT1 FGFBP1 F3 SPARC GDF2 BMP6 ANG CCL11
NR4A1 EGF PPP1R16B ITGB3 THBS1 IL10 APLNR VASH1 ACVRL1 ATP5IF1 PIK3CD SP1 KDR ATP5F1A PRKD2 GATA2 HMGB2 SLC39A9 NRP1 PLCG1 ADAM17 EGR3 APOH PRKCA PDPK1
MEF2C SIRT6 MYDGF DLL4 SCG2 WNT5A ATOH8 TNF CCR3 NUS1 CDH13 NRP2 NGFR AKT1 EMC10 RGCC TGFBR1 FGFR1 AIMP1 KRIT1 NRAS CNMD ALOX5 JCAD CCL26
HTR2B A0A5F7ZAL9 AGTR1 AKT3 STAT1 SYNJ2BP STAT5A PRKD1 MMRN2

Identifier: GO:0001936
Parent terms: is a regulation of epithelial cell proliferation
Regulates: regulates endothelial cell proliferation
Child terms with annotated genes: negative regulation of endothelial cell proliferation (29); positive regulation of endothelial cell proliferation (56); regulation of blood vessel endothelial cell proliferation involved in sprouting angiogenesis (13); regulation of vascular endothelial cell proliferation (12)
